# AMPICILLIN SODIUM

Organism: Homo sapiens
Source: DSigDB
Evidence: approved drug, ChEMBL activity

Targets (3):
- GLS (glutaminase): Potency 12589.3 nM
- POLK (DNA polymerase kappa): Potency 50118.7 nM
- POLH (DNA polymerase eta): Potency 44668.4 nM
